# PMC3348545-NIHMS263168-supplement-3.pdf-385-ZNF181 ZNF181

Organism: Homo sapiens
Source: Enrichr library Rummagene transcription factors
Set type: gene sets mined from supplementary tables of open-access papers
Resource: https://rummagene.com/

Genes (40):
UPK1A HPN ZBTB32 MAG RBM42 PRODH2 TMEM147 LGI4 COX6B1 ARHGAP33 FFAR2 FXYD3 PROSER3 IGFLR1 FFAR1 ATP4A FAM187B SBSN FXYD5 FFAR3 ETV2 FXYD7 NPHS1 GPR42 GRAMD1A
SCN1B HAMP USF2 GAPDHS DMKN HSPB6 PSENEN LIN37 LSR CD22 KIRREL2 FXYD1 U2AF1L4 HAUS5 KRTDAP

Study: PMC3348545
